Rasd2
Mus musculus, miEAA, miRTarBase mature

microRNAs (6):
- mmu-miR-204-5p
- mmu-miR-343
- mmu-miR-3473c
- mmu-miR-211-5p
- mmu-miR-9-5p
- mmu-miR-1894-5p
